Organism: Homo sapiens
Source: Enrichr library Rare Diseases AutoRIF Gene Lists
Set type: genes associated with a disease
Resource: https://amp.pharm.mssm.edu/geneshot/

Genes (43):
- ADA (adenosine deaminase)
- ADK (adenosine kinase)
- ADSL (adenylosuccinate lyase)
- ALDH7A1 (aldehyde dehydrogenase 7 family member A1)
- APRT (adenine phosphoribosyltransferase)
- ARHGEF1 (Rho guanine nucleotide exchange factor 1)
- ARHGEF9 (Cdc42 guanine nucleotide exchange factor 9)
- CAD (carbamoyl-phosphate synthetase 2, aspartate transcarbamylase, and dihydroorotase)
- CD46 (CD46 molecule)
- CDK5RAP1 (CDK5RAP1 mitochondrial tRNA methylthiotransferase)
- CDKAL1 (CDKAL1 threonylcarbamoyladenosine tRNA methylthiotransferase)
- CGA (glycoprotein hormones, alpha polypeptide)
- ELP3 (elongator acetyltransferase complex subunit 3)
- FES (FES proto-oncogene, tyrosine kinase)
- GLRA1 (glycine receptor alpha 1)
- GLRB (glycine receptor beta)
- GPHN (gephyrin)
- HBA1 (hemoglobin subunit alpha 1)
- HPRT1 (hypoxanthine phosphoribosyltransferase 1)
- KIF1A (kinesin family member 1A)
- KIT (KIT proto-oncogene, receptor tyrosine kinase)
- LIAS (lipoic acid synthetase)
- MOCS1 (molybdenum cofactor synthesis 1)
- MOCS2 (molybdenum cofactor synthesis 2)
- MOCS3 (molybdenum cofactor synthesis 3)
- NLGN2 (neuroligin 2)
- NLGN4X (neuroligin 4 X-linked)
- NMS (neuromedin S)
- NRXN1 (neurexin 1)
- NRXN2 (neurexin 2)
- NRXN3 (neurexin 3)
- PLA2G6 (phospholipase A2 group VI)
- PNP (purine nucleoside phosphorylase)
- POLE (DNA polymerase epsilon, catalytic subunit)
- PRKN (parkin RBR E3 ubiquitin protein ligase)
- RHO (rhodopsin)
- RSAD1 (radical S-adenosyl methionine domain containing 1)
- RSAD2 (radical S-adenosyl methionine domain containing 2)
- SRI (sorcin)
- SUOX (sulfite oxidase)
- TTR (transthyretin)
- TYW1 (tRNA-yW synthesizing protein 1 homolog)
- XDH (xanthine dehydrogenase)

Gene set: Molybdenum cofactor deficiency
